# GTEx Pancreas 20-29 vs 60-69

Organism: Homo sapiens
Source: Harmonizome dataset GTEx Tissue-Specific Aging Signatures
Set type: tissue sample
Association: gene-tissue sample associations by differential expression of gene across tissue samples
Measurement: gene expression by RNA-seq

aging signature described by "GTEx [Tissue] [Background Age] vs [Sample Age]" (Genotype Tissue Expression)

Increased expression (6):
- SHC3 (SHC adaptor protein 3)
- CDKN2A (cyclin dependent kinase inhibitor 2A)
- CSMD2 (CUB and Sushi multiple domains 2)
- SPATA18 (spermatogenesis associated 18)
- F8 (coagulation factor VIII)
- SAXO4 (stabilizer of axonemal microtubules 4)

Decreased expression (3):
NEFM ZNF518B SYT15
